CHEMBL220057
Homo sapiens, DSigDB

Evidence: kinase inhibitor profiling, Roche panel

Targets (4):
- CSF1R (colony stimulating factor 1 receptor): Ki 3.98107 nM
- FLT1 (fms related receptor tyrosine kinase 1): Ki 0.630957 nM
- FLT3 (fms related receptor tyrosine kinase 3): Ki 3.16228 nM
- KDR (kinase insert domain receptor): Ki 5.01187 nM
